Gene set: CAL54
Species: Homo sapiens
Database: Harmonizome dataset CCLE Cell Line Gene CNV Profiles
Set type: cell line
Association: gene-cell line associations by copy number variation of gene across cell lines
Measurement: copy number variation by microarray

High copy number (139):
SAMTOR, PLD2, PSMB6, GLTPD2, VMO1, ZMYND15, ADORA3, TM4SF5, CXCL16, MINK1, RASA4CP, SPDYE1, STARD3NL, AOAH-IT1, HERPUD2, MIR1200, AOAH, VPS41, LMX1B, CFAP144P1, MATCAP2, ANLN, GPR141, SFRP4, EPDR1,
NME8, EEPD1, SEPTIN7, SPAG16, ANXA4, AMPH, MRM2, MPLKIP, NUDT1, SNX8, LOC100506895, CDK13, MIR3943, ELFN1, LINC00957, C7orf25, MRPL32, PSMA2, STK17A, POU6F2-AS1, MIR4655, GCK, YKT6, POLD2, POLM,
PGAM2, MYL7, MIR4649, AEBP1, DBNL, PURB, MIR4657, LOC646999, YAE1, RALA, EIF3B, CHST12, ELMO1, OGDH, LINC00265, SNHG15, SNORA9, MYO1G, SNORA5C, SNORA5B, SNORA5A, TMED4, DDX56, NPC1L1, COA1,
CAMK2B, BLVRA, MAD1L1, MRPS24, URGCP-MRPS24, URGCP, PPIA, H2AZ2, UBE2D4, POLR2J4, NACAD, FASTKD4, RAMP3, MIR4648, LFNG, ZMIZ2, GLI3, INHBA-AS1, INHBA, SEPTIN7P2, RNY5, ADCY1, IGFBP3, IGFBP1, CAV2,
CAV1, CDC14C, TES, CCM2, TFEC, VWC2, NUDCD3, LINC02902, LINC00525, PKD1L1-AS1, HECW1, ZPBP, SPMIP7, SUN3, C7orf57, TNS3, HUS1, ST7-AS1, ST7-OT4, UPP1, LOC100130849, MIR3147, CAPZA2, ZNF479, GUSBP10,
FIGNL1, IKZF1, PKD1L1, ST7, DDC-AS1, DDC, ABCA13, ZNF716, MET, POM121L12, COBL, GRB10, TARP, DKFZp434L192

Low copy number (30):
ADGRE2 PWRN2 MIMS1 RNMT CACNA2D3 TRDN TXLNB NRCAM ABCA6 QRICH2 ADAMTS14 NCOA7 STK10 PPM1L ABCG2 LINC02914 SYNE1 AGBL4 MYZAP GCOM1 FDPSP2 DTX2 RBMS3 NOS3 BRD9
PSG10P PSG1 PSG6 PSG7 LOC100289650
